# Breast_Nimeus-Malmstrom06_20genes

Organism: Homo sapiens
Source: GeneSigDB
Tissue: Breast
Study organism: Human
Platform: Custom cDNA Array
Source paper: PMID 17023159, Table31

Table 3. A list of the top-10 unrestricted genes (a) and drug genes (b) were ranked using Pearson correlation and classified with ANN. +/? indicates if the gene is up or down-regulated in the group with no distant recurrences +/? indicates if the gene is up or down-regulated in the group with no distant recurrences.

Genes (18):
DHFR, RBPMS, ESR1, TRIP13, ERO1A, IL12A, CDC27, MANF, FUS, BIRC5, XRCC1, ABAT, SACK1D, ABL1, DDOST, SGK3, BRAF, CKAP2L
